# EIF1

Organism: Homo sapiens
Source: miEAA, NPInter precursor

microRNAs (4):
- hsa-mir-191
- hsa-mir-206
- hsa-mir-222
- hsa-mir-24-1
